# spermatogenesis (GO:0007283)

Organism: Caenorhabditis elegans
Source: WormEnrichr library GO Biological Process 2018
Set type: genes annotated to a Gene Ontology biological process

Genes (31):
abl-1, alg-3, alg-4, asfl-1, atx-2, cbp-1, cpb-1, ego-1, elpc-1, elpc-3, elt-1, eri-3, fer-1, fog-1, fog-2, fog-3, gld-3, phb-1, phb-2, prg-1, puf-8, rnp-1, rpn-10, rsp-1, rsp-2,
spe-15, spe-6, tra-1, tut-1, uba-1, unc-13
